Experiment (factor, cell type, genome): USF1 HCT116 HG19
Species: Homo sapiens
Database: ChEA3, ENCODE ChIP-seq library
Content: genes bound by the factor in one ENCODE ChIP-seq experiment

Putative targets (1289):
AATF, ABCB6, ABCC2, ABHD17B, ABHD8, ACAD9, ACAP2, ACAP3, ACBD6, ACCS, ACOX1, ADAM10, ADAMTS6, ADAR, ADAT3, ADCK1, ADNP, ADNP2, AFF4, AGTRAP, AHCYL2, AHR, AIDA, AKAP10, AKAP11,
AKR1A1, AKR7A2, ALDH16A1, ALDH1A3, ALDH3A2, ALDH4A1, ALDH6A1, ALG1, AMDHD1, AMDHD2, AMN1, ANAPC13, ANAPC5, ANGEL1, ANK2, ANKRA2, ANKRD12, ANLN, ANO9, ANXA11, ANXA6, AP1S2, AP3D1, AP4M1, AP5Z1,
APBB3, APEX1, APOA5, APP, ARAP1, ARFGEF2, ARHGAP12, ARHGAP4, ARHGDIA, ARHGEF10, ARHGEF16, ARIH2, ARL2, ARL2-SNX15, ARL8B, ARMC1, ARMC9, ARMCX3, ARMCX6, ARPC5, ARSK, ASPH, ASPNAT, ASPSCR1, ASXL2,
ATF1, ATF4, ATF6B, ATF7IP, ATG14, ATG2B, ATG3, ATG5, ATIC, ATOSA, ATP5MC1, ATP6AP1, ATP6V0B, ATP6V0C, ATP6V0D1, ATP6V0E1, ATP6V0E2, ATP6V1A, ATP6V1C1, ATP6V1E1, ATP6V1G1, ATP6V1H, ATP7A, ATPAF2, ATXN2,
ATXN3, AVL9, AVPI1, B3GALT6, B3GAT3, B3GNT9, BAX, BCL6, BCL7A, BCOR, BEX2, BEX3, BLM, BLOC1S1, BLOC1S3, BMI1, BMP2K, BNIP3L, BOD1, BOLA1, BPTF, BRCA2, BRI3, BROX, BSG,
BTBD7, BTF3, BUB3, C1QTNF2, CACNB1, CAD, CAHM, CAMK2D, CAMLG, CAMTA1, CAPN10, CAPN7, CASP8, CASP9, CATSPERD, CBX6, CC2D1B, CCAR1, CCDC124, CCDC38, CCDC9, CCNB1, CCNG2, CCNT1, CCNYL1,
CD164, CD2BP2, CD46, CD63, CDC50A, CDCA4, CDK20, CDK4, CDK7, CDV3, CEBPA, CENPF, CENPM, CENPN, CENPP, CEP162, CEP57, CEP63, CERS6, CFAP251, CFL1, CFL2, CHAF1A, CHCHD2, CHCHD3,
CHM, CHMP4A, CHSY1, CIBAR1, CIBAR1-DT, CIPC, CISD2, CLCN4, CLCN5, CLCN6, CLCN7, CLIP4, CLK2, CLK4, CLN3, CLN6, CLN8, CLTA, CLUH, CMIP, CMTM8, CMTR2, CNDP2, CNPPD1, CNPY2,
COA7, COL6A4P1, COMMD10, COMMD3, COMMD3-BMI1, COMMD4, COMMD8, COMMD9, COMTD1, COPS7A, COPZ1, COQ4, CORO7, CORO7-PAM16, COX5A, CPEB4, CPT1A, CPVL, CRB3, CREB3L4, CRY1, CSF2, CSTB, CTIF, CTNS,
CTSA, CTSB, CTSD, CUL3, CUL4A, CUL5, CUTA, CYP20A1, CYTH3, D2HGDH, DAZAP2, DBI, DCAF13, DCK, DCTN4, DCTN5, DDX3X, DDX54, DENND6A, DEPDC1, DEPDC7, DFFA, DHDDS, DHPS, DHX35,
DIAPH1, DIAPH2, DIP2B, DLEU2, DLG1, DLG2, DLX2, DNAAF1, DNAAF19, DNAJB9, DNAJC12, DNAJC13, DNAJC16, DNAJC8, DOHH, DOLK, DOP1A, DPAGT1, DPH1, DPP7, DRC3, DRC9, DUS3L, DUSP1, DUSP2,
DUSP23, DUSP3, DUSP7, DVL2, DYM, DYRK1A, EEF2, EEF2K, EFCAB10, EFEMP2, EFNA3, EFTUD2, EIF1B, EIF1B-AS1, EIF3A, EIF3B, EIF3F, EIF3K, EIF4A1, EIF4A3, EIF4B, EIF4E, EIF4EBP3, EIF4G1, EIF5A2,
ELAVL3, ELP3, EMBP1, EMC2, EME1, EML4, EN2, ENKUR, ENO2, ENOPH1, ENPP7, EPB41, EPB41L4B, EPC1, EPG5, ERP29, ESF1, ESRP2, ETFDH, ETV1, EXD3, EXOC1, FAABTP, FAF1, FAHD1,
FAM117A, FAM13A, FAM168B, FAM76B, FBXL2, FBXL5, FBXO31, FBXO32, FBXO33, FDX2, FEM1A, FEN1, FER, FKBP5, FKBPL, FLAD1, FLCN, FLVCR2, FMR1, FNDC8, FNIP1, FNTA, FOXD1, FOXD3, FOXM1,
FOXRED1, FOXRED2, FRA10AC1, FRAS1, FUBP3, FUCA2, FZD1, G0S2, G6PC3, GAA, GABARAP, GALE, GALNS, GALT, GAS5, GATAD1, GATB, GATD1, GBX2, GEM, GEMIN7, GEMIN8, GET3, GET4, GGA2,
GIGYF2, GIPC1, GIT2, GK, GLA, GLYR1, GMFB, GNA13, GNB2, GNL2, GNL3L, GNPDA1, GNPTG, GNS, GOLGA5, GOLIM4, GPATCH3, GPR176, GPR32, GPSM2, GPX1, GRK4, GRN, GRPEL2, GSTO2,
GTF2A1, GTF2B, GTF2H1, GUCY2GP, GUF1, GUSB, GUSBP11, GYG1, H2AC12, H2AZ1, H2BC12, HACL2, HAGH, HBP1, HCFC1R1, HCFC2, HDAC4, HDAC5, HDLBP, HEATR1, HECTD3, HELQ, HERC5, HERPUD1, HEXA,
HIF1A, HINFP, HLA-E, HMGCL, HMGN1, HMGN2, HMGXB3, HMOX1, HNRNPA1L2, HNRNPA3, HNRNPD, HNRNPDL, HNRNPH2, HNRNPM, HOGA1, HOOK2, HOTAIRM1, HOXA1, HOXA11, HOXA11-AS, HOXA4, HOXA7, HOXA9, HOXB4, HOXB6,
HOXB7, HOXC13, HOXC9, HOXD1, HPD, HPS1, HPS3, HPS4, HPS5, HSD11B1L, HSD17B14, HSDL1, HSF2, HSPBAP1, HYI, ICA1L, ID2, IDUA, IGF2BP3, IGF2R, IKBKB, ILF3, IMP4, INSIG1, INTS6,
INTS6L, INTU, IP6K1, IPO13, IRF9, IRS2, ISOC2, ISX, ITFG2, JMY, KAT5, KAT6A, KAT7, KBTBD2, KCTD5, KDM4B, KDM4C, KDM6A, KHDRBS1, KHSRP, KIAA0513, KIDINS220, KIF18A, KIFC2, KLF15,
KLF3, KLF3-AS1, KLHL12, KLHL22, KLHL24, KLHL28, KLKP1, KLLN, KPNA3, LACTB2, LAD1, LAMP1, LAMTOR1, LAMTOR3, LAMTOR5, LAPTM4B, LATS2, LCN12, LGALS8-AS1, LIG3, LIN52, LIN54, LIN7B, LINC-PINT, LINC00114,
LINC00494, LINC00652, LMLN, LMNB1, LMTK2, LNPK, LONP1, LONRF3, LPIN2, LPXN, LRIG3, LRP3, LRP8, LRPPRC, LRRC37A3, LRRC58, LRRC8D, LSM5, LTBP4, LUC7L2, LUZP1, LYPD6B, LZTFL1, M6PR, MACROH2A1,
MAFF, MAFG, MAL2, MAP1LC3B, MAP2K1, MAP4K1, MAPK1, MAPK3, MAPRE1, MAPRE2, MARCHF8, MARVELD2, MATCAP2, MATR3, MAX, MBD5, MCCC1, MCCC2, MCM2, MCM7, MCM8, MCOLN1, MCRIP1, MCUR1, MED13,
MED13L, MED28, MEGF9, MELTF, METAP1D, METTL15, MEX3D, MFF, MFHAS1, MFSD1, MFSD11, MGA, MICU1, MIEN1, MIGA2, MILIP, MIMS1, MINDY2, MIPEP, MIR10A, MIR1238, MIR1245A, MIR1245B, MIR1282, MIR1292,
MIR148A, MIR181A2HG, MIR3143, MIR3912, MIR3917, MIR3928, MIR4470, MIR4471, MIR4482, MIR4522, MIR4726, MIR561, MIR564, MIR611, MIR615, MIR632, MIR636, MIRLET7I, MITD1, MKLN1, MLF1, MLPH, MLX, MMAB, MMS19,
MOB2, MORC2, MPV17, MRPL15, MRPL27, MRPL30, MRPL34, MRPL36, MRPL41, MRPS18C, MRPS2, MRRF, MSTO1, MTARC1, MTCH1, MTCH2, MTDH, MTERF3, MTFP1, MTHFR, MTM1, MTMR8, MTSS2, MVB12B, MVK,
MVP, MYL12A, MYO9A, N4BP1, NAA40, NAA50, NACC1, NAGLU, NAGPA, NAPA, NARF, NCOA6, NDUFA7, NDUFB6, NDUFS6, NEMP1, NEU1, NEURL1, NEURL2, NFATC3, NFX1, NKX3-1, NMNAT3, NOD2, NOL8,
NOP10, NOP14, NOP56, NOS3, NOXA1, NPL, NPM1, NPM2, NPTN, NPTX1, NR1D2, NR4A1, NRAS, NRBF2, NRDC, NSMCE2, NSUN2, NT5DC2, NTHL1, NTMT1, NUCLEOLIN, NUDCD3, NUDT9, NUP188, NUP210,
NUS1, NXT2, ODAD3, OGDH, OGDHL, OR1A1, OR2A14, ORAI1, ORAI2, ORC4, OSBPL1A, OSBPL8, OSGEP, OSGEPL1, OSTM1, OTUD1, OTUD3, P3H3, PABPN1, PADI6, PAK1IP1, PALB2, PANK3, PARP6, PBXIP1,
PC, PCAT19, PCED1A, PCGF2, PCID2, PCIF1, PCM1, PCOTH, PDCD6, PDCD6IP, PDE12, PDK2, PDPR, PDX1, PECR, PEPD, PES1, PET117, PEX14, PEX7, PFKFB2, PGPEP1, PHC3, PHF20, PHF20L1,
PHKG2, PHLPP1, PI4K2B, PI4KA, PIAS2, PIAS4, PICALM, PIGP, PIH1D1, PIM1, PIP4K2C, PIP4P1, PIP5K1A, PKN2, PLA2G4C, PLA2G6, PLBD2, PLCG2, PLD3, PLD6, PLEKHB2, PLEKHH3, PLIN2, PLIN3, PLPP2,
PLS3, PMVK, PNPLA6, PNPLA7, PNPT1, POGK, POGLUT1, POLDIP2, POLE3, POLR1B, POLR3A, POLR3C, POP1, PPCS, PPFIBP2, PPM1H, PPP1R12B, PPP1R12C, PPP1R27, PPP1R3B, PPP2R3C, PPP2R5C, PPP3R1, PPP4R1L, PPT1,
PRAF2, PRDX4, PRDX6, PRELID1, PRKAR2B, PRKCE, PRKCSH, PRMT3, PRORP, PRPF3, PRPF39, PRPSAP2, PRRC2C, PRSS8, PSMB10, PSMC2, PSMD9, PSME3IP1, PTBP1, PTCH1, PTDSS1, PTEN, PTGES2, PTPDC1, PTPRF,
PTPRS, PUS1, PUSL1, PWWP2B, PYCR2, QKI, QSOX2, QTRT1, RAB11FIP1, RAB17, RAB21, RAB22A, RAB24, RAB29, RAB3GAP2, RAB3IL1, RAB5A, RAB7A, RABEP1, RAD17, RAD23A, RAD50, RAD51D, RAD9A, RAET1K,
RAI14, RAP2A, RASSF3, RBBP4, RBBP6, RBM15, RBM15B, RBM18, RBM19, RBX1, RC3H2, RCAN1, RCBTB1, RCCD1, RCHY1, REEP4, RELB, RELL1, REPIN1, RETREG2, REV1, RFESD, RFK, RGL1, RGL2,
RHEBL1, RIC1, RIDA, RIOK3, RLF, RLIM, RMND1, RNASEK, RNF115, RNF128, RNF145, RNF146, RNF181, RNF185, RNF19B, RNFT2, RNMT, ROBO3, RPA1, RPL13A, RPL13AP5, RPL19, RPL23, RPS28, RPUSD4,
RRAGB, RRAGC, RRAGD, RREB1, RSPH6A, RSPRY1, RUFY1, RUSC1-AS1, S100A6, SACK1G, SAE1, SARM1, SC5D, SCAMP3, SCAMP4, SCFD2, SCLY, SCO2, SCPEP1, SCYL1, SDF4, SDHC, SDR39U1, SEC11C, SEC23IP,
SECTM1, SEPHS2, SEPTIN2, SEPTIN3, SET, SETD6, SETMAR, SF3B1, SGMS1, SGO1, SGSH, SGTA, SH3GL1, SHMT1, SHPK, SIDT2, SIK3, SIRAL1, SIRT1, SKAP2, SKIC3, SLC12A7, SLC16A1, SLC16A13, SLC17A5,
SLC20A1, SLC22A31, SLC25A13, SLC25A32, SLC25A33, SLC25A36, SLC25A38, SLC25A39, SLC25A46, SLC25A51, SLC25A6, SLC26A11, SLC26A2, SLC2A13, SLC31A2, SLC33A1, SLC35A4, SLC35A5, SLC35B2, SLC35C1, SLC35D4, SLC35E3, SLC35H1, SLC36A1, SLC37A3,
SLC38A1, SLC38A2, SLC38A7, SLC39A1, SLC39A10, SLC39A11, SLC43A1, SLC49A4, SLC60A2, SLC61A1, SLC66A1, SLC68A1, SLFN5, SLMAP, SMAD2, SMAD6, SMC3, SMCR8, SMIM26, SMNDC1, SMYD4, SNAP29, SNHG4, SNIP1, SNN,
SNORA14B, SNORA21, SNORA48, SNORD44, SNORD49A, SNORD49B, SNORD74, SNORD75, SNORD76, SNORD77, SNORD78, SNRNP48, SNRPA, SNRPC, SNRPE, SNX13, SNX16, SNX2, SNX8, SOCS2, SOCS5, SP100, SPAG9, SPATA12, SPCS2,
SPG11, SPG21, SPNS1, SPOCD1, SPPL3, SPRED1, SPRYD4, SRBD1, SRD5A1, SREK1, SRFBP1, SRPRA, SRRD, SRSF2, SRSF3, SSR1, SSR3, ST3GAL5, ST6GALNAC3, STK17B, STK25, STK26, STK33, STK4, STMN1,
STRBP, STT3A, STT3B, STX3, STX4, STX6, SUB1, SUMF1, SUMO3, SUPT16H, SUPV3L1, SWAP70, SYNGAP1, SYNRG, SYPL2, TACC2, TADA1, TAF1, TAF4B, TAF6L, TAF9, TASP1, TATDN2, TBC1D13, TBC1D15,
TBC1D20, TBC1D5, TBCA, TBCE, TBCEL, TBK1, TCEAL4, TCEAL8, TCEAL9, TCEANC, TCN2, TDG, TEF, TEN1, TEN1-CDK3, TENT5B, TESK2, TEX10, THAP5, THAP6, THAP8, THNSL1, THOC6, THOP1, THRAP3,
THUMPD2, TIGD6, TIMELESS, TIMM13, TIMM8A, TJP2, TLE3, TLE6, TLL1, TMED10, TMEM102, TMEM116, TMEM126B, TMEM131, TMEM14C, TMEM169, TMEM184A, TMEM185B, TMEM192, TMEM42, TNFAIP3, TNK2, TNKS2, TNPO2, TOGARAM1,
TOM1, TOM1L2, TOMM20, TOP3A, TOPORS, TOR1A, TOR3A, TP53INP1, TPD52L2, TPP1, TPRG1L, TRAPPC2L, TRAPPC6A, TRAPPC8, TRIM11, TRIM37, TRIM72, TRIM8, TRIP6, TRMT1, TRMT6, TRPC4AP, TRPM7, TRPV3, TRUB2,
TSC1, TSC2, TSLIG1, TSN, TSNARE1, TSR2, TTC3, TTC9B, TTLL11, TTLL4, TTPA, TUG1, TXLNG, TXNL1, U2AF2, U2SURP, UBA52, UBAP2, UBAP2L, UBE2B, UBE2C, UBE2D3, UBE2Q1, UBE2S, UBE3D,
UBE4B, UBN1, UBR5, UBTD1, UBXN1, UBXN6, UNC79, UPF2, UQCR11, UQCRC2, UROD, USF2, USP14, USP15, USP28, USP31, USP32, USP36, USP9X, USPL1, UTP11, UTP15, UTP20, UTP25, UVRAG,
UVSSA, VAC14, VAPA, VGF, VIPR1, VMA12, VMA21, VMA22, VPS11, VPS16, VPS18, VPS26A, VPS26C, VPS33A, VPS37B, VPS41, VPS50, VPS8, VTN, WASHC2A, WASHC2C, WASHC2EP, WASHC4, WASHC5, WBP2,
WDR19, WDR4, WDR6, WDR62, WDR7, WDR75, WDR90, WDSUB1, WEE1, WIPI1, WLS, WSB1, WSB2, WWP2, XKR9, XPO1, XRN2, XRRA1, YAF2, YBX1, YBX2, YOD1, YPEL5, YTHDF1, ZBED6,
ZBTB24, ZBTB37, ZBTB40, ZC3H10, ZC3H11A, ZC3H18, ZC3H4, ZFP62, ZFP91, ZFP91-CNTF, ZFTRAF1, ZFYVE26, ZMYM6, ZMYND12, ZNF165, ZNF202, ZNF207, ZNF263, ZNF280A, ZNF292, ZNF318, ZNF322, ZNF324, ZNF367, ZNF503,
ZNF503-AS2, ZNF507, ZNF512, ZNF526, ZNF706, ZNF775, ZNF778, ZNF783, ZNF789, ZNF815P, ZNF84, ZNRF2, ZNRF4, ZZZ3
